# DESIPRAMINE

Organism: Homo sapiens
Source: Enrichr library DGIdb Drug Targets 2024
Set type: protein targets of a drug or compound
Resource: https://dgidb.org/

Genes (35):
ABCB1, ADGRL3, ADRB1, ADRB2, AKT1, ARSA, BDNF, CACNG2, CES1, CHRM1, CHRM2, COMT, CRHR1, CYP2B6, CYP2C9, CYP2D6, CYP3A4, DDIT4, DRD3, EPHX1, FCHSD1, GRIK2, GRIK4, HLA-A, HRH1,
HTR1A, HTR2A, MC1R, NEFM, OPRM1, RGS4, RPTOR, SLC6A2, SLC6A4, THPO
